Gene list: Nasopharyngeal Cancer
Species: Homo sapiens
Database: Enrichr library GeDiPNet 2023
Set type: genes associated with a disease
Resource: http://gedipnet.bicnirrh.res.in/

Genes (9):
CYP2A6 EDNRA EGFR MECOM MMP2 NFKBIA RASSF2 TNFRSF19 WIF1
